# Myopia

Organism: Homo sapiens
Source: Harmonizome dataset DISEASES Experimental Gene-Disease Association Evidence Scores 2025
Set type: disease
Association: gene-disease associations by integrating evidence from experimental studies
Measurement: genetic association by data aggregation from genome-wide association and other genetic association studies

A refractive error in which rays of light entering the EYE parallel to the optic axis are brought to a focus in front of the RETINA when accommodation (ACCOMMODATION, OCULAR) is relaxed. This results from an overly curved CORNEA or from the eyeball being too long from front to back. It is also called nearsightedness. (Experimental Factor Ontology, EFO_0003927)

Genes (7):
C1QTNF9B, MIPEP, SNTB1, MTBP, VIPR2, QTMAN, ZEB2
